carbamoyl-phosphate synthase complex
Arabidopsis thaliana, Gene Ontology annotations

A protein complex that catalyzes the formation of carbamoyl phosphate; comprises a small subunit that binds and cleaves glutamine, and a large subunit that accepts the ammonia group cleaved from glutamine, binds all of the remaining substrates and effectors, and carries out all of the other catalytic events.

Identifier: GO:0005951
Synonyms: carbamoyl phosphate synthase complex
Parent terms: is a catalytic complex; part of cytoplasm
Aspect: cellular component
Evidence codes: IBA biological aspect of ancestor; IDA direct assay

Genes annotated directly (2):
- CARA (carbamoyl phosphate synthetase A): part of, IDA PMID:21265888; IBA
- CARB (carbamoyl phosphate synthetase B): part of, IDA PMID:21265888
